ZNF774 (zinc finger protein 774)
Homo sapiens, TFLink, small- and large-scale evidence

Targets (23):
- CCDC106 (coiled-coil domain containing 106)
- PLOD3 (procollagen-lysine,2-oxoglutarate 5-dioxygenase 3)
- GRIK4 (glutamate ionotropic receptor kainate type subunit 4)
- COASY (Coenzyme A synthase)
- DLL3 (delta like canonical Notch ligand 3)
- IGFLR1 (IGF like family receptor 1)
- PPIB (peptidylprolyl isomerase B)
- EML2 (EMAP like 2)
- BLTP2 (bridge-like lipid transfer protein family member 2)
- ZNF581 (zinc finger protein 581)
- ACAP3 (ArfGAP with coiled-coil, ankyrin repeat and PH domains 3)
- MT-ND6 (mitochondrially encoded NADH dehydrogenase 6)
- ZNF580 (zinc finger protein 580)
- TJP3 (tight junction protein 3)
- KLK8 (kallikrein related peptidase 8)
- PLK1 (polo like kinase 1)
- PHC1 (polyhomeotic homolog 1)
- ZNHIT1 (zinc finger HIT-type containing 1)
- GBA1 (glucosylceramidase beta 1)
- PBX4 (PBX homeobox 4)
- KCNH2 (potassium voltage-gated channel subfamily H member 2)
- ADGRG6 (adhesion G protein-coupled receptor G6)
- DAZAP1 (DAZ associated protein 1)
